PU 27001747 Chip-Seq BMDM Mouse
Mus musculus, Enrichr library ChEA 2022

Study: PMID:27001747
Set type: target genes near binding peaks of a transcription factor in ChIP experiments
Resource: https://maayanlab.cloud/chea3/

Genes (1573):
Hsf2, Tgfbi, Dennd1b, Pitpnm3, Nfe2l1, Arid2, Csf1r, Klhdc9, Nrarp, Ly9, Cdk5r2, Wnt1, Farsb, Ddit4, Hspa4, L3mbtl3, Nvl, Ccdc117, Nt5dc2, Ccnt2, Aanat, Pdcl3, Smg7, Dhh, Vcl,
Pigl, St8sia4, Rnf222, Klhl6, Uap1, Tekt3, Glp2r, Anapc11, Slc2a6, Nek10, Nab2, Arhgap22, Asnsd1, Ivns1abp, Hint3, Capn10, Slc35e3, Ctdsp2, Zc3h12d, Susd2, Cdca7l, Slc45a3, Gorab, Pfkp, Arf6,
Atg9a, Slc1a4, Ttc39a, Ubb, Aipl1, Usp15, Nr2e1, Fbxo28, Rbbp5, Ascc2, Gclm, Dbn1, Baz2a, Rap2a, Nudt4, Rabep1, Slc11a1, Cacna1s, Msl1, Egln3, Lgals9, Smpd4, Rap1b, Cops5, Klhl28,
Lemd3, Six1, Med22, Gfod1, Myl12b, Fam117b, Fbxo32, Ppp2r5a, Gpr45, F5, Slc22a4, Rnf180, Ppp1r12a, Vdac2, Zbtb2, Gtf2a1, Gnptab, Cd68, Lyg1, Atxn1, Gls, Dna2, Tmbim1, Sqstm1, Larp1,
Exoc2, Rgs2, Rock2, Ppp2ca, Akt3, Tmem98, Mctp1, Ndel1, Rhobtb2, Trpv2, Gas7, Zfp36l1, Fst, Cltc, Mbnl1, Cep350, Ddit3, Gpa33, Sod2, Cox16, Ipo13, Plxna2, Cspp1, Ly96, Acp2,
Mpdu1, Paqr8, Zbed6, Pex13, Slc19a1, Ranbp2, Rtp4, Mpg, Ddx52, Eea1, Utrn, Pik3r1, Sbno2, Gpr151, Pitpnc1, Otos, Mbtd1, Sp2, Rnf135, Hpcal1, Cnih4, Kcnj2, Psca, Acly, Kctd2,
Ganab, Akap8, Cdc34, Sec14l4, Cdc27, Cryzl1, Pigq, Psmd12, Sash1, Gtf3c3, Slc4a7, Akap10, Apaf1, Igsf8, Gpatch2, Gpr35, Spryd4, Arg1, Rabgap1l, Ccdc92, Neu2, Snx2, Bhlhe40, Lrrfip1, Rab23,
Dcaf8, Rnasel, Tff1, Zfr2, Osm, Gcnt2, Amh, Col1a1, Nup107, Pwwp2a, Pigw, Serpinb7, Wnt9a, Itpkb, Pdxdc1, Lin9, Ccm2, Cep290, Zbtb24, Usp32, Cetn3, Wdr37, Gaa, Map3k3, Usp21,
Fcho2, Ankrd11, Cdk2, Mr1, Tnni1, Oaz1, Rai1, Tkt, Smarce1, Fyn, Speg, Ahcy, Mrpl15, Dctn4, Osgepl1, Ormdl2, Atp1b2, Nppc, Atf3, Capn2, Cyfip2, Cisd3, Tac4, Tor1aip1, Mboat2,
Ddx21, Nts, Ncoa7, Tmem14a, Ankrd48, Pcdhgc4, Btg2, Adap2, Nek4, Clasp1, Ipmk, Eef1b2, Nav1, Narf, Lamc1, Tanc2, Itm2c, Snx32, Tmem131, Sh3pxd2b, Traf2, Cr1l, Smpd2, Usp40, Enc1,
Spry2, Itpk1, Plk3, Slc16a10, Rdh10, Thoc7, Nek9, Madcam1, Zmynd11, Npnt, Canx, Ext1, Xkr9, Gch1, Fam20b, Mfsd11, Sh3bp4, Ppil4, Rab3gap2, Tspan31, Nmur1, Casq1, Ccdc93, Glb1l, Tmprss9,
Arl5c, Cul3, Eno3, Lrrc20, Ylpm1, G2e3, Creb1, Rps26, Htra3, Ywhaz, Tsc22d1, Ccdc163, Ifngr2, Usf1, Grb2, Fubp1, Rimbp3, Fam131a, Tmc6, Rcor1, Igsf9, Rtkn2, Aldh9a1, Rgl1, Tph2,
Mcts2, Rnase1, Slc2a12, Slc47a1, Tagln2, Tmem81, Xrcc5, Cd47, Ncoa5, Tlx1, Bcl2, Med31, Gpx4, Egfr, Git1, Nr3c1, Cables1, Fgd3, Cnksr3, Hs3st3b1, Dyrk3, Degs1, Pnmt, Socs7, Slc43a2,
Nek2, Tns3, B4galt6, Rpl31, Timeless, Bcl6, Pkdcc, Yod1, Spred2, Pdcd4, Srebf1, Fbxo36, Mrpl55, Spag7, Arhgef15, Hsp90b1, Stk16, Gopc, Snx3, Gdf9, Tlk2, Mtmr12, Rasa4, Cpeb4, Arf1,
Adsl, Dvl2, Slc48a1, Eif5a, Rbm25, Zbtb7a, Gxylt1, Lonp1, Mylip, Arhgdia, Rhobtb1, Rc3h1, Plxdc1, Sap30l, Tbk1, Hnrnph3, Rwdd1, Dnm3, Mprip, Stk17b, Imp4, Tbpl1, Wdr26, Satb2, Crk,
Pikfyve, Ankmy1, Hibch, Lhx4, Elmo1, Tcea1, Psen2, Tbce, Lman2l, Ncf2, Rft1, Actn1, Gngt2, Cdc42ep4, Atad2b, Ahr, Sema4a, Pa2g4, Trim11, Gpr55, Hexim1, Nek6, Ptp4a2, Fam120a, Ttll1,
Hcfc2, Ntan1, Uhmk1, Nf2, Zmiz2, Angel1, Atox1, Slc35e4, Mgst3, Eral1, Zmiz1, Bclaf1, Smap1, Sgpp1, Ggt5, Bzw1, Csnk1d, Hmg20b, Scly, Stx11, Nmt1, Atg16l1, Ppm1h, Fbxo5, Kdsr,
Cry1, Ncoa2, Aim2, Birc5, Lta4h, Rxra, Txndc2, Wnt3a, Derl1, Btbd2, Galc, Rhbdd3, Elk4, Cbx8, Slmap, Tdg, Msi2, Tmem19, Syngr3, Ptk7, Prss41, Rab10, Prdm9, Txndc9, Brf1,
Cnrip1, Spata3, Dner, Aoah, Proca1, Nuak2, Tnfsf4, Kctd18, Ogfrl1, Fgfbp3, Ssr1, Tex22, Slc29a3, Kremen1, Pcmtd1, Gamt, Eml6, Chpf, Abhd4, Cyp20a1, Rogdi, Pfkl, Slc36a3, Ctnna3, Tysnd1,
Nufip2, Mafb, Prkar1a, Nop58, Kcnj10, Usp44, Cnnm4, Secisbp2, Myl1, Cdk19, Gpr137b, Sh3bp5, Mettl13, Acin1, Npm1, Qsox1, Jag1, Fth1, Rhbdf1, Ctla4, Tab2, Rnf187, Amz2, Gpr25, Rgs18,
Fbp2, Tcp11l2, Tomm40l, Esyt1, Kcnj9, Ephx1, Nphs2, Abi2, Ngef, Fev, Mapk9, Rad51c, Cutc, Inpp5d, Lrrc3, Rarb, Rbms2, Ankrd40, Mcm6, Jmjd1c, Tmem170b, Tssk4, Sf3b1, Tbc1d8, Nme5,
Dedd, Fzd5, Stk10, Ccdc69, Abl2, Tmtc3, Laptm4a, Nrbf2, Ubr3, St3gal1, Sp100, Arsb, Nek7, Plscr3, Pes1, Rhpn1, Srgn, Itgb2, Sgip1, Ltc4s, Prss21, Ptpn7, Tmem40, Fgr, Fam107b,
Arhgap18, Clk4, Ankrd39, Ccr7, Vezf1, Kifap3, St13, Mip, Dab2, Pitpnm1, Sstr1, Serpinb8, Klhdc8a, Glrx2, Hey2, Cebpg, Atpaf2, Hdac4, Pcgf2, Sdha, Ptpn4, Chst3, Bmpr2, Brip1, Trmt11,
Cep68, Dtwd1, Smpdl3a, Esm1, Mapkapk2, Vat1, Plekhb2, Prkch, Lipt1, Mif4gd, Pou3f3, Sag, Socs2, Notch4, Havcr2, Ppfia4, Ppy, Lemd2, Rnf149, Itsn2, Rara, Ccl4, Polr2a, Trappc10, Plau,
Zdhhc6, Nckap1l, Lrp1, Igfbp4, Ly6e, Ndufb3, Peli1, P2rx5, Nos1ap, Pim3, Meis1, Vps4b, Rasl10a, Zfp62, Eya1, Acap1, Slc36a2, Actr1b, Ilkap, Wdfy2, Atp6v0a1, Adhfe1, Kpna1, Fam72a, Tspan8,
Lpar3, Diras1, Lmod1, Lefty2, Hjurp, Gpr183, Sec24b, Ikbip, Lypla1, Cflar, Gpr33, Pdcd1, Socs6, Tbc1d15, Ccdc6, Mybph, Unc119, Gmfb, Egr2, Akap7, Ssh2, Rragd, Gcnt1, Nlrp3, Myo1b,
Slc41a1, Mars2, Bend6, Frs2, Acer3, Rrs1, Hr, Marcks, Enah, Rpl37a, Hivep1, Bcs1l, Ptprn, Mrpl44, Neurl3, Cyyr1, Zfp3, Eif4a1, Tmem169, Tjp3, Supv3l1, Nnt, Ube2f, Rnpep, Cxadr,
Hspe1, Hes7, Alkbh5, Kdm2a, Stab1, Pigm, Cacna1e, Ybx2, Ppp1r13b, Icos, Sema4c, Ube2n, Riok2, Phf12, Cops3, Osr1, Tcf20, Pid1, Cyp27a1, Arid5b, Cirbp, Ikzf3, Shmt2, Slc12a7, Ube2w,
Nab1, Wnt6, Cenpl, Dusp14, Ppp4r1, Slc25a28, Ciita, Tram1, Aloxe3, Maml3, Evi2b, Wdr75, Cnn2, Aspa, Pask, Serpinb2, Rnf2, Lhx9, Stard3, Prkcd, Foxn1, Cnnm3, Ccdc88a, Comtd1, Psmb6,
Fgd6, Bard1, Kif13a, Slc25a16, Ormdl1, Pnkd, Csf2, Stau2, Slc16a6, Nrp2, Zfyve16, Prdm1, Pxk, Ddx18, Trib1, Sos2, Jak2, Dhrs11, Traf3ip3, Vamp4, Gpr150, Rfx3, Mfsd6l, Asf1a, Treml2,
Rps6kc1, Mocos, Mgat5, Foxq1, Wdr81, Dis3l2, Casp8, Tnfaip3, Gadd45b, Cd300lg, Traf4, Rusc1, Dse, Ccdc42, Mfsd6, Grm6, Tspan10, Ppip5k2, Rhoj, Gck, Lbr, Prdx6, Stat5a, Shisa4, Cdk18,
Dcaf6, Trak2, Tor3a, Osbpl8, Plaur, Lilrb4a, Ier5, Enpp3, Wipf1, Rnf130, Teddm1a, Vps54, Kcnmb1, Ctse, Hus1, Pik3c2b, Rftn2, Etv5, Depdc1b, Rassf3, Csrp1, Efhd1, Oit3, Opn3, Lss,
Trim41, Pwp1, Patz1, Pde6d, Cyth1, Cytip, Cdca7, Cdk5r1, R3hdm1, Coq10b, Cdc73, Rgl2, Pfkfb2, Ctsg, Ramp1, Ttc1, Mllt3, Nrip1, Ndufa10, Arrdc3, Tpd52l1, Prim2, Rhob, Arhgap30, Slc38a12, Zfand2b,
Kctd12, Gps2, Serinc5, Timm13, Chd3, Tmem17, Cpd, Uxs1, Pogk, Adcy9, Traf3ip2, Xpr1, Dbnl, Rnase9, Ube2l3, Dyrk1a, Uchl3, Prdm14, Cox5b, Aldh3a2, Ywhae, Sox7, Stk25, Fstl4, Ubr5,
Per2, Gtpbp4, Rnf185, Krt8, Aifm2, Aff4, Nr4a2, Trip12, Terf1, Pbx1, Col23a1, Myl6, Tnip3, Chst11, Fuca2, Plekhm3, Polm, Psap, Rpe, Stk11ip, Slamf9, Ptp4a1, Hmcn1, Cab39, Rab32,
Purb, Rab37, Dnajb2, Matk, Cd84, Psmd1, Inpp4a, Bahcc1, Enpp1, Wdr89, Slc25a19, Stat4, Parp1, Adck1, Atxn3, Ptgs2, Srgap2, Bcl11a, Ch25h, Med11, Tuba4a, Uck2, Spop, Pstpip2, Pttg1ip,
Aspm, Rnf25, Fmnl1, Gfap, Abcb6, Psmc1, Ninl, Als2, Map2k3, Hus1b, Gsc, Atxn7, Cnih3, Ckap4, Apbb3, Map3k14, Chrne, Sdccag8, Anxa6, Dnajc12, Gna13, Hira, Cbx1, Mff, Pign,
Prlh, Galnt10, Sema4d, Pla2g4a, Dgkd, Lad1, Rassf5, Prex2, Ncln, Vcan, Sirt6, Lgals3bp, Ppp1r14c, Arrb2, Dtwd2, Prpsap2, Edem3, Perp, Cd300ld, Sptlc2, Cyb5r1, Pla2g3, Pde6g, Degs2, Wdfy1,
Nck2, Arg2, Rcc2, Pam, Tmco1, Cops7b, Cdkn1a, Nek8, Dok2, Dot1l, Npepps, Hnrnph1, Dhx58, Ano7, Lactb2, Efhc1, Tnfsf18, Hdlbp, Ankrd13b, Npas2, Tmem154, Agpat3, Ano6, Atp2b1, Pram1,
Rab3gap1, Dstyk, Elk3, Cstl1, Itga4, Chi3l1, Spatc1, Shprh, Sox13, Heca, Fam135a, Aspn, Raph1, Yeats4, Nxn, Cxcr2, Hnrnpa0, Gosr1, Stx8, Hic1, Zranb3, Serpinf2, Tmem107, Fpr2, Rad17,
Rab5b, Rhoq, Stard3nl, Sgk3, Agtpbp1, Ildr2, Ccl1, Efna3, Nkiras1, Nenf, Dgka, Fam174a, Ercc5, Foxo3, Fcrla, Sp4, Atp6v1g3, Cstb, Abca9, Dnajb12, Atp6v1h, Fos, Mixl1, B4galnt1, Dbi,
Trmt61a, Creg1, Il10, Traf5, Cenpf, Nde1, Optc, Bbs10, Fbxw11, Ccng1, Loxl2, Vash2, Lalba, Mrpl30, Pacs2, Il1r2, Tlcd1, Ap3d1, Tmem39b, Engase, Ikbke, Fzd7, Fcamr, Slc19a2, Fcgr2b,
Lancl1, Trpm2, Hmga2, Mitd1, Tnrc6b, Cryba2, Steap3, Vps26a, Cenpv, Ccdc138, Sarm1, Tmem183a, Tada1, Sox15, Ankrd44, Ndufs2, Cxcr4, Ust, Uggt1, Scyl3, Sla, Mbd6, Jup, Cd28, Ube2t,
Hsd11b1, Mgat4a, Lasp1, Slc35h1, Ccl7, Rnf217, Ppox, Dhrs1, Zmym2, Sirt1, Zbtb39, Rasd1, Ddx59, Myl4, Kcnip3, Il18r1, Sumo3, Plekhg3, Cryaa, Hebp2, Zfp36l2, Pgam2, Gigyf2, Slc29a1, Atxn7l3,
Ube2d1, Mthfd1l, Ascc1, Mtmr3, Bivm, Arid3a, Slc25a30, Casp7, Phospho1, Nus1, Ehhadh, Map4k4, Tmcc3, Hs6st1, Fbxo33, Cs, Tnfrsf11a, Anapc16, Lefty1, Tram2, Strn, Ralb, Tgm5, Tm9sf2, Tgds,
Wdr7, Snrnp48, Tmem150c, Map2k6, Zcchc2, Slc13a2, Slc35d2, Ascc3, Gsdmd, Ifngr1, Il23a, Mpp7, Hif1a, Prpsap1, Tgfb2, Glul, Tug1, Rnf145, Kmo, Snx15, Xpot, Rev3l, Rmnd5b, Mab21l1, Pitpna,
Tmem70, Ikzf1, Dsel, Nup153, Slc9a2, Dusp12, Usp25, Smarcal1, Stat3, Map3k5, Ccdc85b, Aldoc, Esr1, Smyd3, Gns, Tnrc6c, Ptprc, Atp6v0c, Mrps14, Coxfa4l2, Dyrk2, Hdac10, Arl4c, Tm4sf5, Creg2,
Pdxk, Lrrc58, Il1rl2, Sfmbt1, Dnmt3a, Rufy1, Acbd6, Tcf3, Ramp2, Dlst, Tnip1, Itgb3, Cadm3, Atf6, Spata17, Tmem163, Nr1i3, Dcxr, Slc67a2, Tfb2m, Enpp4, Impdh1, Cdk1, Trim17, Ctdsp1,
Rgs1, Ipcef1, Ptma, Mpnd, Mgat4b, Clk1, Syne1, Irf1, Fastkd2, Ms4a7, Soat1, Ncstn, Cdh20, Rtn4rl1, Sar1a, Dusp6, Slc35f5, Ltbp1, C1qtnf2, Tsga10, Cd48, Stx6, Ino80d, Rnf167, Cenpo,
Eif4e2, Aig1, Dleu7, Serpinb13, Arid5a, Wif1, B4galt3, Itgb5, Tnfsfm13, Ric8b, Nfatc4, Capn8, Stx7, Cebpe, Atp13a3, Arhgap9, Slc46a1, Ptger2, Ankmy2, Sgpl1, Bpnt1, Wdr12, Plcl1, Tlr4, Prkag3,
Cited2, Unc5b, Eif2d, Olfml2b, Apoa2, Rb1cc1, Insig2, Inf2, Azin1, Mat2b, Gm2a, Ankzf1, Blzf1, Wdr18, Tpp2, Cd247, Slc35b1, Ostm1, Klhl12, Gpr176, Neurod2, Slc39a10, Csrp2, Btn1a1, Aamp,
Rps27a, Psmb8, Crygb, Grn, Liph, Sp1, Sft2d2, Inhbe, Dhrs13, Spns2, Adora2b, Stxbp5, Kidins220, Senp3, Cd244a, Dip2a, Nucleolin, Acadl, Phlda3, Mfsd2b, Tmem26, Gdap1, Hnrnpu, Ptbp1, Nherf1,
Tmcc2, Kcng3, Bag2, Fam178b, Celf5, Arhgap31, Mafg, Kcnj16, Ube2g2, Tspyl1, Actr2, Dst, Actg1, Rftn1, Vma22, Nckap5l, Gas2l3, Edil3, Cradd, Wipf2, Drc8, Il1rl1, Ikzf2, Mgat1, Pdlim5,
Cdkn2c, Polrmt, Vgll4, Ifi209, Rab3ip, G6pc3, Sdf2, Phactr2, Ptprr, Rufy4, Clic1, Nbr1, Fastkd3, Bicd2, Kif21b, Cnga3, Med15, Top3a, Htr2b, Arid1b, Ptpn18, Lst1, Cdk17, Gemin5, Ugp2,
Ypel2, Inpp1, Gstt2, Actr3, Plekhh3, Slamf6, Itgae, Kcnip2, Mdm4, Nbeal1, Blmh, Hbq1a, Camkk2, Sell, Dazap1, Slc25a23, Stk24, Trappc6b, Arl8a, Rpl38, Pth2r, Tbc1d7, Fbxo11, Cdk12, Armc9,
Masp1, Ccl2, Uqcrb, Tmpo, Ddc, Serpina11, Fmod, Lmbrd1, Hes1, Zfand5, D2hgdh, Ttc3, Dnajc14, C4b, Pfn3, Sumo1, Mrc2, Surf2, Nfil3, Itga2b, Ap1b1, Agfg1, Ap1s3, Mex3d, Nt5dc1,
Ppp1r15b, Efna2, Ppil3, Ubr4, Klf10, Il1r1, Ipo9, Acyp1, Arfgef1, Rel, Klf7, Tdrd9, Smarcb1, Tmem185b, Nuak1, Mreg, Plekhj1, Rasgef1b, Il3, Rtn4, Hivep2, Cmpk2, Tuba1c, Ccdc150, Mical1,
Nhsl1, Atf1, Xylt2, Nup88, Cep170, Rcsd1, Pdzd8, Vcpip1, Sipa1, P4ha1, Lrp11, Kpnb1, Aox1, Ppp1r12b, Slc44a1, Coq10a, Fam168b, Pmp22, Gga3, Msh6, F13a1, Atic, Arhgap27, Dclre1a, Ormdl3,
Nsl1, Eif5b, Snapc1, B3gnt7, S100a7a, Stat1, Abca7, Ppp1r9b, Ankrd33, Fcer1g, Nhej1, Rps12, Slc6a4, Slc22a5, Mybl1, Pik3r6, Slc16a7, Gmds, Haus4, Ubxn4, Nucks1, Adipor1, Il12b, Trabd, Mdm2,
Ifit3, Nr1d1, Ythdc2, Fcrl6, R3hdm2, Gpc1, Plagl2, Tle6, Ccnyl1, Ifrd1, Smagp, Cct2, Znrf3, Irak3, Nr2c1, Polr3b, Tfam, Ndufs1, Prtn3, Dpf3, Tspo, Hlx, Kcnq5, Dusp3, Adprh,
Tmem63a, Hnrnpab, Snrpe, Igf1, Sgk1, Spdyaos, Hdac7, Qtgal, Mfap4, Lcp2, Myb, Ppm1d, Abcd2, Tor1aip2, Dhx9, F11r, Mcm3, Mrps9, Zzef1, Apof, Cd63, Kcnk13, Elane, Fasn, Rabif,
Src, Sec63, Hint1, Arpc2, Hal, Pik3ip1, Dicer1, Zfc3h1, Pi16, Ccdc54, Pigc, Pofut2, Tsn, Fgd2, Arhgef4, Pigr, Dnpep, Sccpdh, Osbp2, Skp2, Nhp2, Mettl1, Pik3r5, Il19, Ptges3,
Pdxp, Mbd3, Dusp28, Rpl7, Cog1, Glipr1, Inhba, Ehmt2, Dock10, Serp2, Dhcr7, Sned1, Midn, Aatf, Thop1, Mbnl2, Tmem37, Igsf11, Sesn1, Slc29a4, Jdp2, Tbkbp1
